# dolichyl pyrophosphate Man9GlcNAc2 alpha-1,3-glucosyltransferase activity

Organism: Mus musculus
Source: Gene Ontology annotations
Aspect: molecular function
Evidence codes: IBA biological aspect of ancestor; IEA electronic annotation; ISO sequence orthology; ISS sequence or structural similarity

Catalysis of the addition of the first glucose residue to the lipid-linked oligosaccharide precursor for N-linked glycosylation; the transfer of glucose from dolichyl phosphate glucose (Dol-P-Glc) on to the lipid-linked oligosaccharide Man(9)GlcNAc(2)-PP-Dol.

Genes annotated directly (1):
- Alg6 (ALG6 alpha-1,3-glucosyltransferase): enables, IEA; ISS; IBA; ISO

Identifier: GO:0042281
Synonyms: dolichyl-P-Glc:Man9GlcNAc2-PP-dolichyl glucosyltransferase activity
Parent terms: is a dolichyl-phosphate-glucose-glycolipid alpha-glucosyltransferase activity
